# Neonatal Diabetes Mellitus

Organism: Homo sapiens
Source: Enrichr library Elsevier Pathway Collection
Set type: genes taking part in a curated pathway
Resource: http://www.transgene.ru/disease-pathways/

Genes (19):
- NEUROD1 (neuronal differentiation 1)
- WFS1 (wolframin ER transmembrane glycoprotein)
- PTF1A (pancreas associated transcription factor 1a)
- HNF1B (HNF1 homeobox B)
- ABCC8 (ATP binding cassette subfamily C member 8)
- GLIS3 (GLIS family zinc finger 3)
- XBP1 (X-box binding protein 1)
- PAX6 (paired box 6)
- KCNJ11 (potassium inwardly rectifying channel subfamily J member 11)
- SLC2A2 (solute carrier family 2 member 2)
- GCK (glucokinase)
- INS (insulin)
- NEUROG3 (neurogenin 3)
- FOXP3 (forkhead box P3)
- PDX1 (pancreatic and duodenal homeobox 1)
- EIF2AK3 (eukaryotic translation initiation factor 2 alpha kinase 3)
- ERN1 (endoplasmic reticulum to nucleus signaling 1)
- RFX6 (regulatory factor X6)
- GATA6 (GATA binding protein 6)
